GO term: aminoacyl-tRNA ligase activity
Species: Rattus norvegicus
Database: Gene Ontology annotations
Description: Catalysis of the formation of aminoacyl-tRNA from ATP, amino acid, and tRNA with the release of diphosphate and AMP.
Identifier: GO:0004812
Synonyms: aminoacyl-tRNA synthetase activity
Parent terms: is a ligase activity, forming carbon-oxygen bonds; is a catalytic activity, acting on a tRNA
Child terms with annotated genes: alanine-tRNA ligase activity (3); arginine-tRNA ligase activity (3); aspartate-tRNA ligase activity (2); asparagine-tRNA ligase activity (2); cysteine-tRNA ligase activity (2); glutamate-tRNA ligase activity (3); glutamine-tRNA ligase activity (2); glycine-tRNA ligase activity (1); histidine-tRNA ligase activity (4); isoleucine-tRNA ligase activity (2); leucine-tRNA ligase activity (2); lysine-tRNA ligase activity (1); methionine-tRNA ligase activity (2); phenylalanine-tRNA ligase activity (5); proline-tRNA ligase activity (2); serine-tRNA ligase activity (2); threonine-tRNA ligase activity (3); tryptophan-tRNA ligase activity (2); tyrosine-tRNA ligase activity (2); valine-tRNA ligase activity (2); aspartate-tRNA(Asn) ligase activity (1); glutamate-tRNA(Gln) ligase activity (2); selenocysteine-tRNA ligase activity (1)
Aspect: molecular function
Evidence codes: IEA electronic annotation

Genes annotated directly: enables, IEA (41):
Aars1 Aars2 Aarsd1 Cars1 Cars2 Dalrd3 Dars1 Dars2 Ears2l1 ENSRNOG00000064147 Eprs1 Fars2 Farsa Gars1 Gga2 Hars1 Iars1 Iars2 Kars1 Lars1 Lars2 Mars1 Mars2 Nars1 Nars2
Pars2 Qars1 Rars1 Rars2 Sars1 Sars2 Syce2 Tars1 Tars2 Tars3 Vars1 Vars2 Wars1 Wars2 Yars1 Yars2

Further genes annotated to more specific terms (4):
- Farsb (phenylalanyl-tRNA synthetase subunit beta)
- Hars2 (histidyl-tRNA synthetase 2, mitochondrial)
- Lrrc47 (leucine rich repeat containing 47)
- Zmat2 (zinc finger, matrin type 2)
